# periodontium

Organism: Homo sapiens
Source: TISSUES (Jensen lab), knowledge channel; confidence from 1 to 5
Aspect: BrendaTissueOBO

The tissues that invest or help to invest and support the teeth, including the periodontal ligament, gingivae, cementum, and alveolar and supporting bone.

Genes annotated directly: confidence 4, UniProtKB-RC (4):
GATB NIP7 NUDC POSTN

Identifier: BTO:0001021
Parent terms: is a tooth
Child terms with annotated genes: periodontal ligament (4)
